GMP biosynthetic process
Candidozyma auris, Gene Ontology annotations

The chemical reactions and pathways resulting in the formation of GMP, guanosine monophosphate.

Identifier: GO:0006177
Synonyms: GMP anabolism; GMP biosynthesis; GMP formation; GMP synthesis
Parent terms: is a purine ribonucleotide biosynthetic process; is a purine ribonucleoside monophosphate biosynthetic process; is a GMP metabolic process
Aspect: biological process
Evidence codes: IEA electronic annotation

Genes annotated directly (1):
- CJI97_005609: acts upstream of or within, IEA
